Organism: Mus musculus
Source: Alliance of Genome Resources disease annotations
Evidence codes: IEA electronic annotation; TAS traceable author statement

Associated genes (1):
- Eftud2 (elongation factor Tu GTP binding domain containing 2): implicated via orthology, IEA based on EFTUD2 (Hsa), SNU114 (Sce), eftud2 (Dre)

Shown not to apply (1):
- Eftud2 : not implicated, TAS (Eftud2<em1Lajm>) PMID:31276534; TAS (Eftud2<em2Lajm>) PMID:31276534

Disease: mandibulofacial dysostosis, Guion-Almeida type
A syndrome characterized by progressive microcephaly, micrognathia, microtia, dysplastic ears, preauricular skin tags, speech delay, significant developmental delay, midface and malar hypoplasia.
Identifier: DOID:0080196
Synonyms: growth and mental retardation, mandibulofacial dysostosis, microcephaly, and cleft palate; mandibulofacial dysostosis-microcephaly syndrome; mandibulofacial dysostosis with microcephaly; MFDGA; MFDM; MFDM syndrome
Parent terms: is a autosomal dominant disease; is a intellectual disability; is a microcephaly; is a syndrome; is a Mandibulofacial Dysostosis
